T cell, Blood
Homo sapiens, CellMarker 2.0

Cell Ontology: CL:0000084
Papers: Human macromolecular insoluble cold globulin (MICG). I. T-cell origin of T-MICG and null cell origin of N-MICG. The Journal of experimental medicine 1979 (PMID 84041) | Direct demonstration of engraftment of human peripheral blood leukocytes in SCID mice. International archives of allergy and immunology 1992 (PMID 1534551) | Comparison of monoclonal antibodies reactive with lymphocyte subsets in routinely fixed paraffin-embedded material: flow cytometric analyses, immunoperoxidase staining and influence of fixatives. Acta medica Okayama 1990 (PMID 1701954) | Efficacy and safety of mitoxantrone in patients with highly relapsing neuromyelitis optica. Archives of neurology 2010 (PMID 21149806) | Diurnal redistribution of human lymphocytes and their temporal associations with salivary cortisol. Chronobiology international 2013 (PMID 23688120) | Evaluation of clinico-epidemiological and histopathological features of pityriasis rosea. Postepy dermatologii i alergologii 2014 (PMID 25254006) | Successful use of an artificial placenta to support extremely preterm ovine fetuses at the border of viability. American journal of obstetrics and gynecology 2019 (PMID 30853365) | Expansion and activation of distinct central memory T lymphocyte subsets in complex regional pain syndrome. Journal of neuroinflammation 2019 (PMID 30885223)
Tissue: Blood
Condition: normal

Marker genes (51):
- CCR7 (C-C motif chemokine receptor 7): reported as CD197; review (PMID 31176366)
- CD19 (CD19 molecule): experiment (PMID 32245502)
- CD22 (CD22 molecule): experiment (PMID 32245502)
- CD247 (CD247 molecule): experiment (PMID 32114394)
- CD27 (CD27 molecule): review (PMID 31176366)
- CD3: experiment (PMID 1534551, 21149806, 23688120, 25254006, 30885223, 31003930, 31338093, 31402918, 31471299, 31681279, 32719514, 33178177); review (PMID 30853365, 32599342, 35116020)
- CD38 (CD38 molecule): experiment (PMID 31445190, 31776292)
- CD3D (CD3 delta subunit of T-cell receptor complex): experiment (PMID 31619476, 32723919, 33311712, 33891889, 34521850, 35027754)
- CD3E (CD3 epsilon subunit of T-cell receptor complex): experiment (PMID 31968262, 32377375, 33827925, 34521850, 35027754); review (PMID 34521820)
- CD3G (CD3 gamma subunit of T-cell receptor complex): experiment (PMID 32783921, 33155517, 34521850)
- CD4 (CD4 molecule): experiment (PMID 32377375, 32783921, 33178177)
- CD40LG (CD40 ligand): reported as CD154, TNFSF5; experiment (PMID 32983102)
- CD45RA: review (PMID 31176366)
- CD69 (CD69 molecule): experiment (PMID 31445190, 32983102); review (PMID 31176366)
- CD7 (CD7 molecule): experiment (PMID 35130954)
- CD8A (CD8 subunit alpha): reported as CD8; experiment (PMID 23688120, 32377375, 32783921, 33178177, 34183838); review (PMID 35116020)
- CD8B (CD8 subunit beta): experiment (PMID 32783921)
- CRTAM (cytotoxic and regulatory T cell molecule): experiment (PMID 32983102)
- CXCR6 (C-X-C motif chemokine receptor 6): experiment (PMID 35061012)
- FAS (Fas cell surface death receptor): reported as CD95; review (PMID 31176366)
- GATA1 (GATA binding protein 1): experiment (PMID 34691592)
- GBP5 (guanylate binding protein 5): experiment (PMID 35061012)
- GIMAP7 (GTPase, IMAP family member 7): experiment (PMID 32114394)
- GZMH (granzyme H): experiment (PMID 35064122)
- HLA-B (major histocompatibility complex, class I, B): experiment (PMID 35061012)
- HLA-DR: experiment (PMID 31445190, 31776292)
- ICOS (inducible T cell costimulator): experiment (PMID 31445190)
- IFITM1 (interferon induced transmembrane protein 1): experiment (PMID 32114394)
- IFNG (interferon gamma): experiment (PMID 35061012)
- IL2RA (interleukin 2 receptor subunit alpha): reported as CD25; experiment (PMID 32580776, 32983102); review (PMID 34893640)
- IL7R (interleukin 7 receptor): reported as CD127; experiment (PMID 31776292, 32286626, 32580776)
- ITGAE (integrin subunit alpha E): reported as CD103; experiment (PMID 31445190); review (PMID 31176366)
- KLRG1 (killer cell lectin like receptor G1): experiment (PMID 35064122)
- LCK (LCK proto-oncogene, Src family tyrosine kinase): experiment (PMID 32114394)
- LEF1 (lymphoid enhancer binding factor 1): experiment (PMID 35064122)
- LTB (lymphotoxin beta): experiment (PMID 33749664)
- MT-CO3 (mitochondrially encoded cytochrome c oxidase III): experiment (PMID 32554932)
- NCAM1 (neural cell adhesion molecule 1): experiment (PMID 32377375)
- NKG7 (natural killer cell granule protein 7): experiment (PMID 35064122)
- PDCD1 (programmed cell death 1): reported as PD-1; experiment (PMID 31776292)
- PRF1 (perforin 1): experiment (PMID 35064122)
- PTPRC (protein tyrosine phosphatase receptor type C): reported as CD45; experiment (PMID 33224147)
- SLAMF1 (signaling lymphocytic activation molecule family member 1): reported as CD150; experiment (PMID 31445190)
- T-MICG: experiment (PMID 84041)
- TCF7 (transcription factor 7): experiment (PMID 35064122)
- TNFRSF9 (TNF receptor superfamily member 9): reported as CD137; experiment (PMID 31445190, 32983102)
- TNFSF14 (TNF superfamily member 14): reported as LIGHT; experiment (PMID 32983102)
- TNFSF8 (TNF superfamily member 8): reported as CD30L; experiment (PMID 32983102)
- TRGV9 (T cell receptor gamma variable 9): experiment (PMID 34531370)
- TXNIP (thioredoxin interacting protein): experiment (PMID 33749664)
- UCHL1 (ubiquitin C-terminal hydrolase L1): experiment (PMID 1701954)
